# site of double-strand break

Organism: Drosophila melanogaster
Source: Gene Ontology annotations
Aspect: cellular component
Evidence codes: IBA biological aspect of ancestor; IDA direct assay; IEA electronic annotation

A region of a chromosome at which a DNA double-strand break has occurred. DNA damage signaling and repair proteins accumulate at the lesion to respond to the damage and repair the DNA to form a continuous DNA helix.

Genes annotated directly (4):
- His2Av (Histone H2A variant): located in, IDA PMID:26452093
- narya (narya): located in, IDA PMID:30615609
- Sirt7 (Sirtuin 7): located in, IEA
- vilya (vilya): located in, IDA PMID:26452093

Genes annotated directly: is active in, IBA (11):
barc, CG5543, Hus1-like, mre11, pic, PolH, Rad17, Rev1, RPA2, RPA3, SMC6

Identifier: GO:0035861
Synonyms: site of DSB
Parent terms: is a site of DNA damage
